Organism: Xenopus tropicalis
Source: Alliance of Genome Resources disease annotations
Evidence codes: IEA electronic annotation

Associated genes (1):
- morc2 (MORC family CW-type zinc finger 2): implicated via orthology, IEA based on MORC2 (Hsa), Morc2a (Mmu)

Disease: Charcot-Marie-Tooth disease axonal type 2Z
A Charcot-Marie-Tooth disease type 2 that has material basis in heterozygous mutation in the MORC2 gene on chromosome 22q12.
Identifier: DOID:0110181
Synonyms: Charcot-Marie-Tooth disease, axonal, autosomal dominant, type 2Z; CHARCOT-MARIE-TOOTH NEUROPATHY, TYPE 2Z; CMT2Z
Parent terms: is a Charcot-Marie-Tooth disease type 2; is a autosomal dominant disease
